microRNA set: regulation of sister chromatid cohesion
Species: Homo sapiens
Database: miEAA, miRPathDB GO Biological process mature

microRNAs (8):
- hsa-miR-193b-3p
- hsa-miR-200a-3p
- hsa-miR-215-5p
- hsa-miR-34a-3p
- hsa-miR-34c-3p
- hsa-miR-4693-5p
- hsa-miR-615-3p
- hsa-miR-885-5p
